Organism: Homo sapiens
Source: Enrichr library DisGeNET
Set type: genes associated with a disease
Resource: https://www.disgenet.org

Genes (92):
- ABCB11 (ATP binding cassette subfamily B member 11)
- AGT (angiotensinogen)
- AGTR2 (angiotensin II receptor type 2)
- AKR1B1 (aldo-keto reductase family 1 member B)
- ANGPT1 (angiopoietin 1)
- ANXA5 (annexin A5)
- APOH (apolipoprotein H)
- ARF1 (ARF GTPase 1)
- ARHGEF2 (Rho/Rac guanine nucleotide exchange factor 2)
- ATF4 (activating transcription factor 4)
- ATF6B (activating transcription factor 6 beta)
- COMT (catechol-O-methyltransferase)
- CORIN (corin, serine peptidase)
- CRH (corticotropin releasing hormone)
- CRHR1 (corticotropin releasing hormone receptor 1)
- CRP (C-reactive protein)
- CYTH3 (cytohesin 3)
- EGFR (epidermal growth factor receptor)
- ELF5 (E74 like ETS transcription factor 5)
- F10 (coagulation factor X)
- F2 (coagulation factor II, thrombin)
- F3 (coagulation factor III, tissue factor)
- F5 (coagulation factor V)
- FAAH (fatty acid amide hydrolase)
- GDE1 (glycerophosphodiester phosphodiesterase 1)
- GDF15 (growth differentiation factor 15)
- GLS2 (glutaminase 2)
- GOLPH3 (golgi phosphoprotein 3)
- GPI (glucose-6-phosphate isomerase)
- HADHA (hydroxyacyl-CoA dehydrogenase trifunctional multienzyme complex subunit alpha)
- HELLPAR (HELLP associated long non-coding RNA)
- HIF1A (hypoxia inducible factor 1 subunit alpha)
- HLA-C (major histocompatibility complex, class I, C)
- HLA-G (major histocompatibility complex, class I, G)
- HSD11B2 (hydroxysteroid 11-beta dehydrogenase 2)
- HSPA4 (heat shock protein family A (Hsp70) member 4)
- HSPA5 (heat shock protein family A (Hsp70) member 5)
- HTR2A (5-hydroxytryptamine receptor 2A)
- HTRA4 (HtrA serine peptidase 4)
- IGF1 (insulin like growth factor 1)
- IL10 (interleukin 10)
- IL18 (interleukin 18)
- IL1RN (interleukin 1 receptor antagonist)
- IL6 (interleukin 6)
- ITGB3 (integrin subunit beta 3)
- JAK2 (Janus kinase 2)
- KHDC3L (KH domain containing 3 like, subcortical maternal complex member)
- LEP (leptin)
- LEPR (leptin receptor)
- LINC02210-CRHR1 (LINC02210-CRHR1 readthrough)
- LTA (lymphotoxin alpha)
- MAPK14 (mitogen-activated protein kinase 14)
- MIR221 (microRNA 221)
- MIR518B (microRNA 518b)
- MIR525 (microRNA 525)
- MIRLET7D (microRNA let-7d)
- MMP2 (matrix metallopeptidase 2)
- MMP3 (matrix metallopeptidase 3)
- MTG1 (mitochondrial ribosome associated GTPase 1)
- MTHFD1 (methylenetetrahydrofolate dehydrogenase, cyclohydrolase and formyltetrahydrofolate synthetase 1)
- MTHFR (methylenetetrahydrofolate reductase)
- NFAT5 (nuclear factor of activated T cells 5)
- NLRP7 (NLR family pyrin domain containing 7)
- NR3C1 (nuclear receptor subfamily 3 group C member 1)
- NR3C2 (nuclear receptor subfamily 3 group C member 2)
- PDZD2 (PDZ domain containing 2)
- PEBP1 (phosphatidylethanolamine binding protein 1)
- PGF (placental growth factor)
- PLAC1 (placenta associated 1)
- PLG (plasminogen)
- PON1 (paraoxonase 1)
- PPARG (peroxisome proliferator activated receptor gamma)
- PROCR (protein C receptor)
- PROZ (protein Z, vitamin K dependent plasma glycoprotein)
- PTX3 (pentraxin 3)
- RASSF1 (Ras association domain family member 1)
- SERPINA10 (serpin family A member 10)
- SERPINE1 (serpin family E member 1)
- SGK1 (serum/glucocorticoid regulated kinase 1)
- SLC2A4RG (SLC2A4 regulator)
- SLC5A3 (solute carrier family 5 member 3)
- SLC6A4 (solute carrier family 6 member 4)
- SLC6A6 (solute carrier family 6 member 6)
- SRY (sex determining region Y)
- STC1 (stanniocalcin 1)
- THBD (thrombomodulin)
- TNF (tumor necrosis factor)
- TPH2 (tryptophan hydroxylase 2)
- TSPY1 (testis specific protein Y-linked 1)
- TSPY10 (testis specific protein Y-linked 10)
- TSPY3 (testis specific protein Y-linked 3)
- TSPY4 (testis specific protein Y-linked 4)

Gene set: Pregnancy Complications
